sodium ion transport
Pseudomonas aeruginosa PAO1, Gene Ontology annotations

The directed movement of sodium ions (Na+) into, out of or within a cell, or between cells, by means of some agent such as a transporter or pore.

Identifier: GO:0006814
Synonyms: sodium transport
Parent terms: is a metal ion transport
Child terms with annotated genes: sodium ion transmembrane transport (16)
Aspect: biological process
Evidence codes: IEA electronic annotation

Genes annotated directly: involved in, IEA (12):
- nhaB (Na(+)/H(+) antiporter NhaB)
- nqrA (Na(+)-translocating NADH-quinone reductase subunit A)
- nqrB (Na(+)-translocating NADH-quinone reductase subunit B)
- nqrC (Na(+)-translocating NADH-quinone reductase subunit C)
- nqrD (Na(+)-translocating NADH-quinone reductase subunit D)
- nqrE (Na(+)-translocating NADH-quinone reductase subunit E)
- nqrF (Na(+)-translocating NADH-quinone reductase subunit F)
- PA2252 (AGCS sodium/alanine/glycine symporter)
- PA2533 (sodium:alanine symporter)
- PA3641 (amino acid permease)
- PA5435 (pyruvate carboxylase subunit B)
- putP (sodium/proline symporter PutP)

Further genes annotated to more specific terms (12):
- nhaP (Na+/H+ antiporter NhaP)
- PA1054 (monovalent cation/H+ antiporter subunit A)
- PA1055 (monovalent cation/H+ antiporter subunit C)
- PA1056 (monovalent cation/H+ antiporter subunit D)
- PA1057 (monovalent cation/H+ antiporter subunit E)
- PA1058 (monovalent cation/H+ antiporter subunit F)
- PA1059 (monovalent cation/H+ antiporter subunit G)
- PA3573 (major facilitator superfamily transporter)
- PA3660 (sodium/hydrogen antiporter)
- PA4136 (major facilitator superfamily transporter)
- PA4822 (hypothetical protein)
- PA5473 (hypothetical protein)
